Kinase: CDK2 (cyclin dependent kinase 2)
Species: Homo sapiens
Database: PTMsigDB
Category: kinase substrate sites curated by PhosphoSitePlus

Substrates and sites (239):
- AARS2: T673
- ADD3 (adducin 3): S423
- AFDN: T1352
- AKIRIN2 (akirin 2): S21; S18
- AKT1: S477; T479
- ALDH5A1: T181
- ANKLE2: S528
- ANKRD17: S2401; S2042; S2045
- APC: S1360
- AR: S96
- ARID1A: S363
- ARID4A: S864; S1007; S1140; T1124; S1145
- ATF2: T116
- ATRIP: S224
- BACC1: S96
- BARD1: S148; S251; T299; S288
- BAZ2A: S509
- BCLAF1: T840
- BIN1: T348
- BLM: S175
- BRCA1: S114; S1497
- BRCA2: T77
- BTG1: S159
- C1orf198: S37
- CALD1: T730
- CC2D1A: S208
- CCDC6: S244
- CCNA2: S154
- CCNE1: T395; S399; S387
- CCNO: S81
- CCP110: S45; S170; T194; S372; S516; S366; S400; T566
- CDC25A: S283
- CDC25C: S214
- CDC6: S106; S74; S54
- CDC7: T376
- CDK16: S138
- CDK2: T160
- CDK7: T170; S164
- CDK9: S90
- CDKN1A: S130
- CDKN1B: T187
- CDKN2D: S76
- CDT1: S31; T29
- CDX2: S283
- CENPA: S19
- CEP76: S83
- CHEK1: S286; S301
- CNOT12: S691
- CRMP1: T509
- CROCC: S763
- CRTC2: S433
- CTTN: S405
- CTTNBP2NL: S563
- DDX3X: T204
- DENR: S73; T69
- DIAPH3: T19
- DLG1: S443; S158
- DNM1L: S616
- DNM2: S764
- DNMT1: S154
- DPF2: T176
- DTL: T464
- EEF2: T435; S595
- EGLN2: S130
- EIF4A3: T163
- EIF4G1 (eukaryotic translation initiation factor 4 gamma 1): T647
- ELAVL1 (ELAV like RNA binding protein 1): S202
- ELF4: T643; S648
- ELK4: S387; T194
- ERAL1: S173
- ESR1: S104; S118; S106; S294; S341
- ETAA1: S95; S111
- EZH2: T416; T345
- FAM168B: T57
- FOXC1: T68
- FOXK2: S373; S428
- FOXM1: T596
- FOXO1: S249; S298
- FZR1: S163; T121; S40; S151
- GATA3: T156
- GIGYF2: S593; S30
- GORASP2: T225
- GRK2: S670
- H1-1: T152
- H1-4: T146; T18
- HIRA: T555
- HMGA1: S36
- HMGN5: T31
- HNRNPD: T193
- HNRNPH1: S104
- HNRNPH2: S104
- HNRNPK: S284; S216
- ID3: S5
- ILF3: S382
- ILRUN: S215
- IMPDH2: S122
- INCA1: S191; T182; S23
- ING5: T152
- INO80E: S154
- IREB2: S157
- ITGB3BP: S33; S46
- JPT2: S97
- KAT7: T88
- KCNAB2: S31
- KDM2A: T550
- KLF10: S206
- KMT2D: T5374
- LARP1: T649; S774; T303
- LIG1 (DNA ligase 1): S51; S76; S91; T233
- LIG3 (DNA ligase 3): T191; S913; S210
- LMNB2: S37
- LRCH3: S419
- MACF1: T7213
- MAPT: T231; S202; T205
- MASTL: T194
- MCL1 (MCL1 apoptosis regulator, BCL2 family member): S64; S121; T92; T163; T70
- MCM2: S41; S40; S13; S108; S53; S139; S27
- MCM3 (minichromosome maintenance complex component 3): T722
- MCM4: T110; S32; S54
- MCM7: S365; S121
- MDC1: S1068; T1630; T341
- MECOM: S436
- MED1: S1207; T1215
- MKI67: S357
- MRPS18B: S49
- MRTFA: T573
- MTA1: S522
- MTHFD1L: S357
- MYBL2: S577
- MYC: S62
- NBN: S432
- NCAPH: T49
- NCOA1: S325; S22; S488; T1179; T1426; S1185; S1006; S1033; T1271; S395; T979; S569; T789; S1250; S997; S1279; T1026
- NDE1: T228
- NELFA: T157
- NOB1: T121
- NPAT: S1100; S779; T1270; S775; T1350
- NPM1: T234; T199; S70
- NR1I2: T135; S114; S200; S350; S167; T133
- NRF1 (nuclear respiratory factor 1): S102; S136
- NUCKS1: S181
- NUCLEOLIN: T121; T76
- NUMA1: T1776
- NUP133: S50
- NUP98: S612
- O60504_VAR_055019: S563
- ORC1: S273; T375; S258
- ORC2: T226; T116
- PA2G4: S34
- PABIR1: S143
- PAICS: S27
- PARP10: T101
- PELP1: S477; S991
- PGR: S676; S400; S190; S213; S162; S294
- PHF8: S880
- PML: S518
- POLH: S687
- POLL (DNA polymerase lambda): S177; T553; S230; S167
- POLM: S372
- PPP1CA: T320
- PPP1R12C: S509
- PRKAR1A: S83
- PRPF3: T167
- PRRC2A: T1353
- PTHLH: T121
- PTPN12: S19
- PTPN2: S304
- QTRT1: S139
- RAD18: S99
- RAD54L: S49; T31
- RAD9A: S328
- RALY: S135
- RB1: S780; T356; T826; T252; S567; S249; S612; T821; T373; S608; S807; S811
- RBBP8 (RB binding protein 8, endonuclease): T315; T847
- RBL1: S615; S640; S650
- RBL2: S639; S688; T417; S662; S1068; T642; T694; S413; T1097; S1080; S952; S1044; S1112
- RECQL4: S251; S89
- RNF4: T112; T26
- RPA2: S29; S33; S23
- RPL11: T47
- RPL12: S38
- RPS27: S27
- RPS27L: S27
- RRM1: S559
- RRM2: T33; S20
- RRN3: S44
- RUNX1: S276; T300; S303; S293
- SAMHD1: T592
- SCML2: T305; S511; S267; S590
- SETDB1: S1066
- SF3B1: T313; T211; T248; T244; T142; T354; T426
- SIRT2: S331; S368
- SKP2: S64
- SLAIN2: S48
- SMAD2: S255; S250; S245
- SMAD3: S208; S204
- SNAI2: S54; S104
- SNAPIN: S133
- SNRNP70: S226
- SOX2: S250; S249
- SPAG9: T586
- SRSF9: S216
- STMN1: S25; S38
- SUPT5H: T775; T791; S666
- SUPT6H: T1523
- SUV39H1: S391
- TANC1 (tetratricopeptide repeat, ankyrin repeat and coiled-coil containing 1): S1564
- TBCE (tubulin folding cofactor E): S495
- TCF3: S245; S139
- TERF2: S365
- TERF2IP: S203
- TFCP2: S289; S309; S291; T258
- THRAP3 (thyroid hormone receptor associated protein 3): T874
- TICRR: S1001; T969
- TK1: S13
- TOB2 (transducer of ERBB2, 2): S254
- TOPBP1 (DNA topoisomerase II binding protein 1): T848
- TOR1AIP1: S143
- TP53: S315
- TP63 (tumor protein p63): T491
- TP73: T86
- TPX2: T72
- TSPYL2: T340; S20
- TSR1: T490
- TTK: T468; T453; S436
- TUBG1: S80
- TUBG2: S80
- UBE2A: S120
- UBE2O: S836
- UHRF1: S674; S661
- UNG: S23; S64; T60; S12
- USP37: S628
- WRN: S1133; S426
- XRCC6: T455
- ZBTB16: T282; S197
- ZC3H11A (zinc finger CCCH-type containing 11A): T321
- ZHX1: T568
- ZMYM3: T826
- ZNF609: T722
